Organism: Mus musculus
Source: miEAA, NPInter precursor

microRNAs (2):
- mmu-mir-23a
- mmu-mir-23b

microRNA set: St6gal1
